# TLE3 (TLE family member 3, transcriptional corepressor)

Organism: Homo sapiens
Source: TFLink, small- and large-scale evidence

Targets (1780):
A1CF, AAK1, ABCA3, ABCB4, ABCC1, ABCC11, ABCC8, ABCD4, ABHD17C, ABHD2, ABR, ACACB, ACAD10, ACADVL, ACAP2, ACCS, ACOT8, ACOX2, ACSS1, ACVR1, ADAM2, ADAM8, ADAM9, ADAMTS18, ADAP1,
ADARB1, ADCY5, ADD3, ADGRA3, ADGRF3, ADGRF4, ADH1C, ADH7, ADIPOQ, ADISSP, ADORA1, ADSS2, ADTRP, AEBP2, AFF3, AFG1L, AGBL4, AGFG1, AGR2, AGTR1, AGXT, AHI1, AHR, AIDA, AJAP1,
AK5, AKAP1, AKAP13, AKAP9, AKT2, ALAS1, ALB, ALDH1A2, ALDH1A3, ALDH3A1, ALDH8A1, ALDOA, ALG1L1P, AMBRA1, AMPD3, AMTN, ANGPTL3, ANK3, ANKH, ANKRD18B, ANKRD2, ANKRD28, ANKRD36C, ANKRD62, ANKUB1,
ANO3, ANO4, ANP32A, ANXA10, ANXA9, AP1G1, AP3B2, AP4S1, APBA2, APBB2, APC, APLNR, APOD, APOF, APPL1, ARAP2, ARFGEF1, ARG1, ARHGAP10, ARHGAP26, ARHGAP32, ARHGAP42, ARHGEF1, ARHGEF26, ARHGEF28,
ARHGEF6, ARID4A, ARID5B, ARL4A, ASAH1, ASB13, ASB3, ASB5, ASCC2, ASCL4, ASIC2, ASIC3, ASNS, ASPH, ATAD1, ATAD2B, ATF3, ATF6, ATF7IP, ATG16L1, ATG9B, ATOSA, ATP11A, ATP11C, ATP2C1,
ATP2C2, ATP6AP2, ATP6V0D1, ATP6V1C2, ATP6V1G1, ATP8A1, ATP8B4, ATR, ATRNL1, ATRX, ATXN1, ATXN2L, ATXN7L1, AZIN1, B2M, B3GALNT1, BACH2, BAHCC1, BAIAP2, BANK1, BANP, BARD1, BASP1, BATF, BAZ2B,
BCAM, BCAR3, BCAS1, BCAS3, BCL10, BCL2L14, BCL2L2, BCL7C, BDKRB1, BDKRB2, BEGAIN, BFSP1, BICD1, BICDL1, BIRC6, BKGD, BLACE, BLNK, BLTP1, BLTP3B, BMAL2, BMI1, BMP2K, BMPR1B, BMX,
BNC1, BNIP2, BPHL, BPIFA1, BPIFB2, BPTF, BRF1, BRINP2, BRINP3, BRIP1, BRWD1, BSCL2, BST1, BTBD19, BTG1, BUB1B, BZW1, C13orf46, C15orf40, C17orf58, C17orf67, C1orf21, C1QTNF1, C2CD2, C2CD3,
C4orf51, C5, C7, CA1, CA12, CA13, CA8, CABLES1, CADPS2, CALD1, CALM1, CALM2, CALM3, CAMKK1, CANT1, CAPN11, CAPN8, CAPZA2, CAPZB, CASK, CASP4, CASP6, CASP8, CATSPERB, CBFA2T2,
CBLB, CBLN2, CBLN3, CC2D2A, CCDC102B, CCDC125, CCDC159, CCDC171, CCDC180, CCDC192, CCDC198, CCDC39, CCDC57, CCDC6, CCDC66, CCDC82, CCDC88C, CCDC93, CCN2, CCN3, CCNG1, CCNJL, CCNP, CD160, CD177,
CD22, CD276, CD2AP, CD320, CD36, CD55, CD5L, CDC14B, CDC23, CDC34, CDC40, CDC42EP4, CDC50A, CDCA2, CDCA7L, CDH18, CDH26, CDH7, CDHR3, CDIN1, CDK14, CDK18, CDK5RAP1, CDKL1, CDKN1B,
CELSR1, CENPB, CENPO, CEP112, CEP170, CEP192, CEP350, CFAP69, CFAP90, CFTR, CGRRF1, CHD1L, CHD3, CHD6, CHKA, CHN1, CHP1, CHPT1, CHRM3, CHRNA2, CHTF18, CIITA, CITED2, CKAP5, CKS1B,
CLASP1, CLASP2, CLCN3, CLDN10, CLDN24, CLDN4, CLDN7, CLDN8, CLDND1, CLGN, CLIC4, CLK4, CLN5, CLNK, CLSTN2, CLYBL, CMC2, CMKLR2, CMPK2, CMTM3, CMTR1, CMTR2, CNDP2, CNNM3, CNOT4,
CNTD1, CNTNAP2, CNTNAP3, COBLL1, COG3, COL11A1, COL14A1, COL16A1, COL4A3, COLEC10, COMMD1, COPB2, COPG2, COPS7A, COQ7, CORO1C, CORO2A, COX6C, COX7A2L, COXFA4, CP, CPAP, CPLANE1, CPNE8, CPQ,
CPXCR1, CRACD, CRADD, CREB3L1, CRIPTO, CRISPLD1, CROT, CRTC3, CSNK1G2, CTBP2, CTDSP2, CTDSPL2, CTF1, CTNNA1, CTNNA3, CTNNBL1, CTNND2, CTPS1, CTTNBP2, CTXN3, CTXND1, CUBN, CUL4A, CUZD1, CWC15,
CXCL13, CXCL2, CXCL8, CXXC5, CYB561, CYCS, CYP11A1, CYP2C8, CYP2R1, CYP3A43, CYP7A1, CYREN, CYTH1, CYTIP, DAAM1, DAB1, DAB2, DAPK2, DBI, DBT, DCAF10, DCAF4, DCLRE1C, DDC, DDHD2,
DDR1, DDX1, DDX46, DDX47, DDX52, DDX60L, DEFB132, DEGS2, DENND3, DENND5A, DEPDC4, DERA, DGAT2, DHCR24, DHRS11, DHX15, DHX36, DICER1, DIO2, DIPK1A, DIS3L, DISC1, DLD, DLG1, DLG2,
DLG5, DLGAP1, DLST, DMXL1, DMXL2, DNAAF11, DNAAF5, DNAH11, DNAH12, DNAH5, DNAH7, DNAH8, DNAI1, DNAI3, DNAJC5B, DNAJC6, DNAJC7, DNASE2B, DNMT1, DNPEP, DOCK11, DOCK5, DOCK7, DOCK8, DOK7,
DOP1B, DPEP2, DPH5, DPP4, DRAM1, DRC8, DSCR4, DST, DTNA, DTNB, DUSP16, DUSP2, DUSP6, DUT, DVL2, DYM, DYNC1I2, DYNC2H1, DYRK4, EBF4, ECHDC1, ECI2, ECT2, EDN3, EEA1,
EED, EEF1AKMT2, EEF1D, EFCAB11, EFCAB14, EFCAB7, EFHC1, EFL1, EFNA1, EFNA5, EGF, EGLN3, EHBP1, EHF, EHMT1, EIF2AK1, EIF2AK2, EIF2AK3, EIF3E, EIF3H, EIF4ENIF1, ELAC2, ELAVL2, ELF2, ELOVL5,
ELP3, EML1, EML6, ENAH, ENC1, ENPP3, ENTREP1, EPAS1, EPB41L1, EPB41L2, EPB41L4A, EPC1, EPN1, EPN2, EPS8, ERAP1, ERGIC2, ERICH1, ERO1A, ERP29, ESR1, ESRP2, ESYT3, ETFA, ETFDH,
ETV6, EVA1C, EVC, EVC2, EVL, EWSR1, EXOC1, EXOC6, EXOC6B, EXOSC10, EXPH5, EYA1, EYA3, EYS, EZH1, F12, F7, FAAP20, FAM107B, FAM110B, FAM111A, FAM135A, FAM174B, FAM178B, FAM204A,
FAM47E, FAM9B, FARP2, FAT3, FBXL18, FBXO25, FBXO28, FBXO38, FBXO42, FBXO43, FBXO44, FBXW11, FBXW2, FBXW7, FCHO2, FDFT1, FERMT2, FEZF1, FGD4, FGFR1OP2, FIBCD1, FKBP1A, FKBP4, FKSG59, FLG2,
FLNB, FLOT1, FMN1, FMO1, FNDC3B, FOCAD, FOXB1, FOXJ3, FOXK2, FOXN3, FOXP1, FOXP2, FPR1, FREM2, FRK, FRMD4A, FRMD4B, FRMD6, FRMPD2, FRRS1, FRY, FSHB, FSTL4, FTO, FYN,
FYRD1, FZD1, G2E3, GAB1, GABPB1, GABRB3, GABRE, GABRG3, GABRP, GAD1, GALC, GALNT12, GALNT16, GALNT18, GALNT3, GAPDHS, GAS2L3, GBA1, GBE1, GC, GCNT2, GCNT3, GDAP2, GFM1, GFM2,
GGACT, GHRHR, GIT2, GLB1L2, GLG1, GLI3, GLS, GLUD1, GLUL, GLYCTK, GLYR1, GNA14, GNAI1, GNAQ, GNB5, GNL3, GNPDA2, GNRH1, GOLM2, GOLPH3, GON4L, GORASP2, GP2, GPAT3, GPAT4,
GPATCH2L, GPHN, GPM6A, GPNMB, GPR137C, GPR148, GPR156, GPRC5A, GPRC5B, GRAMD2B, GRAMD4, GRB14, GREB1, GRHL2, GRIA1, GRIN2B, GRK6, GRM7, GRXCR2, GSE1, GSTP1, GTSF1L, GUCA2A, GUK1, GXYLT2,
H2AC11, H3-3A, HABP2, HACD1, HBS1L, HCFC2, HDAC4, HDAC7, HDAC9, HDGF, HEG1, HEPN1, HERC1, HERC3, HERC4, HERC5, HERPUD1, HES1, HEY2, HGSNAT, HIF1A, HK1, HLTF, HMCN1, HMGCS2,
HNMT, HNRNPL, HNRNPLL, HOMEZ, HOPX, HOXA10, HOXA3, HOXA7, HOXB1, HOXB8, HOXC12, HOXC4, HOXC9, HOXD9, HPGD, HS1BP3, HSBP1L1, HSD17B2, HSD17B4, HUWE1, ICA1L, ICE1, ICE2, IDE, IDH1,
IDO1, IFI44, IFI44L, IFT43, IFT57, IGF1R, IGFBP3, IGFL4, IGHV3-48, IGHV3-49, IGLV3-12, IGLV3-21, IGSF3, IGSF5, IKBKB, IKBKG, IKZF3, IMPACT, IMPG2, INHA, INSL5, INTS13, INTS3, INTS8, IQCH,
IQGAP2, IRF2BPL, IRF6, IRS1, IRX5, ISG20, ISX, ITGAV, ITGB1BP1, ITGB2, ITGB5, ITPRID1, ITPRID2, ITPRIP, ITSN1, IWS1, JAKMIP2, JKAMP, JMJD1C, JMY, KAT6A, KAT7, KBTBD11, KCNAB1, KCNC2,
KCND2, KCNG3, KCNH8, KCNJ1, KCNJ10, KCNJ16, KCNJ3, KCNJ6, KCNK1, KCNK10, KCNK2, KCNMB4, KCNT2, KCNU1, KCTD3, KDM4B, KDM5A, KDM5B, KDM7A, KHDRBS3, KIAA0408, KIAA1217, KIF13B, KIF18A, KIF1B,
KIF21A, KIF26B, KIFBP, KLF5, KLF6, KLHDC2, KLHL8, KLK11, KLK2, KLKB1, KLRC2, KLRC4-KLRK1, KLRD1, KLRK1, KMT2A, KMT2D, KMT5C, KNL1, KNSTRN, KPNB1, KRABD3, KREMEN1, KRT12, KRT2, KRT20,
KRT4, KRT40, KRT80, KRT83, KRTAP20-4, KRTAP3-1, KRTAP3-3, KRTAP5-7, KRTAP9-6, KYAT1, LAMA1, LAMA3, LAMA5, LAMB1, LARP1B, LARS2, LAT2, LBH, LBR, LCP1, LCP2, LCT, LDHB, LDLRAD4, LEF1,
LEKR1, LEPR, LFNG, LGALS8, LHFPL3, LIG3, LIMA1, LIMCH1, LIMD1, LIN54, LLGL2, LMBR1, LMF1, LMO7, LMOD3, LNPEP, LNPK, LNX1, LONP2, LONRF1, LPCAT2, LPIN1, LPP, LRCH3, LRIG1,
LRIG2, LRIG3, LRMDA, LRP10, LRP6, LRRC1, LRRC15, LRRC31, LRRC36, LRRC4C, LRTOMT, LSM6, LTBP1, LTF, LTN1, LUM, MAB21L3, MAB21L4, MACC1, MACROD1, MACROD2, MAD1L1, MAG, MAGI2, MAGI3,
MAMDC2, MANBA, MANSC1, MAP2K5, MAP2K6, MAP3K1, MAP3K7CL, MAP3K8, MAP4K5, MAP9, MAPK1IP1L, MAPK4, MAPK6, MAPK9, MARCHF3, MARCHF6, MARK3, MAT1A, MATN2, MB, MBD2, MBP, MCCC1, MCF2L2, MCRS1,
MCTP1, MDH1, MDM2, MDS2, ME1, ME2, MECP2, MED30, MEF2C, METAP2, METTL8, MFAP4, MFF, MFSD1, MFSD6, MGST2, MGST3, MICAL1, MICALL1, MIDN, MIMS2, MITF, MIX23, MKLN1, MLLT11,
MLLT3, MLPH, MME, MMP10, MMP2, MOCS2, MORC3, MPDZ, MPHOSPH9, MPIG6B, MPP1, MPP7, MPZL1, MRAS, MROH9, MRPS10, MRPS27, MRTFA, MS4A12, MS4A14, MS4A18, MS4A7, MSH5, MSMB, MSRA,
MT-CYB, MT-ND1, MT-ND3, MT-ND4, MT-ND4L, MT-ND5, MTAP, MTARC1, MTBP, MTF2, MTHFD2L, MTHFR, MTMR11, MTMR12, MTR, MTSS1, MTUS1, MUC15, MUC20, MVB12B, MYADM, MYB, MYBPC1, MYBPHL, MYH10,
MYH9, MYO1B, MYOM1, MYORG, MYSM1, MYT1, N4BP1, NACA, NAPG, NARF, NAT1, NAV3, NBAS, NBN, NBR1, NCAM2, NCAPD2, NCK1, NCK2, NCOR1, NCOR2, NCR3LG1, NDRG1, NDST4, NDUFAF5,
NDUFB2, NDUFC1, NEDD4, NEDD4L, NEK11, NEK2, NEUROG3, NF1, NFAT5, NFATC2, NFIA, NFIX, NFKBIA, NFKBIZ, NFXL1, NHEJ1, NINL, NLRC5, NMD3, NOD1, NOL8, NOSTRIN, NOXO1, NPEPPS, NPFFR2,
NPLOC4, NPNT, NR2C1, NRM, NRP1, NRXN1, NSD2, NSMCE2, NT5DC3, NTMT2, NTN4, NUCB2, NUDT3, NUMA1, NUMB, NUP210L, NUP54, NUP93, NUP98, NVL, NWD1, OAS1, OBSL1, OCC1, ODAM,
OGN, OMA1, OMG, ONECUT2, OR2I1, OR2Y1, OR4K2, OR51A2, OR51A7, OR51F2, OR8U1, OSBPL10, OSBPL6, OSGIN1, OTOR, OTX2, OVGP1, OVOL2, P3H2, PABPC4L, PACRG, PAK1, PAK4, PAK6, PALB2,
PALM2AKAP2, PAPSS1, PARD3B, PARN, PARVG, PATL2, PATZ1, PAX6, PBLD, PBX1, PCBD1, PCM1, PCNX2, PCSK6, PDC, PDCL3, PDE12, PDE1A, PDE6C, PDE9A, PDGFRB, PDHX, PDK4, PDZK1, PERCC1,
PEX10, PEX13, PEX2, PFAS, PGC, PGM3, PHACTR2, PHACTR3, PHAX, PHF20, PHF3, PHF8, PHKB, PHKG1, PHLDB1, PHLPP2, PIAS3, PIGT, PIK3C2A, PIK3C3, PIK3CA, PIK3CB, PIK3R1, PIP5K1B, PITPNM2,
PIWIL2, PIWIL4, PJVK, PKD2, PKHD1L1, PKIB, PKP1, PKP2, PLA2G4A, PLA2G4B, PLA2G4C, PLA2G6, PLAA, PLAC8, PLAT, PLCB1, PLCB4, PLD1, PLD6, PLEKHA5, PLEKHM1, PLK1, PLOD2, PLPP4, PLPP5,
PLS3, PLSCR1, PLXDC2, PMEPA1, PML, PMP22, PMS2, PNKD, PNLIPRP1, PNLIPRP3, PNPLA1, PNPLA7, PNPT1, POFUT3, POLR1F, POLR1G, POLR3A, PON1, POT1, POU1F1, POU6F1, PPARA, PPFIA4, PPFIBP1, PPFIBP2,
PPHLN1, PPM1L, PPP1R12B, PPP2R1B, PPP2R5C, PPP4R1, PPP6R1, PPP6R3, PRAME, PRDM1, PREP, PREX2, PRICKLE1, PRKAA1, PRKACB, PRKAR1A, PRKCD, PRKCH, PRKCZ, PROSER2, PROX2, PRPF39, PRPF4, PRPF40B, PRPS1,
PRR15, PRR18, PRRC1, PRRC2C, PRRT1B, PRSS23, PRUNE2, PSEN2, PSMB7, PSMC6, PSMD14, PSME3IP1, PTCH1, PTGR1, PTGS2, PTHLH, PTPN2, PTPN22, PTPN4, PTPRB, PTPRG, PTPRH, PTPRK, PTPRO, PTPRQ,
PUS10, PXDNL, PXMP2, PXYLP1, PYGL, QKI, R3HDM1, RAB2A, RAB35, RABGGTB, RAD50, RAD51B, RALYL, RANBP2, RANGRF, RAPGEF4, RARA, RASAL1, RASAL2, RASGEF1B, RBBP8, RBL2, RBM25, RBM45, RBM47,
RBMS3, RBMX, RBPJ, RBPMS, RCAN1, RCN1, RCSD1, RDX, RELCH, REP15, RESF1, REV3L, RFESD, RFTN1, RFX4, RGMB, RGS1, RGS17, RGS22, RGS3, RGS6, RHEX, RHOBTB3, RHOC, RHOD,
RHOH, RHPN2, RIMS1, RIMS2, RIOX2, RIPK1, RNASEH2B, RNF10, RNF111, RNF115, RNF128, RNF145, RNF182, RNF19A, RNF224, RNF38, ROCK2, ROS1, RP1, RPAP2, RPE65, RPGRIP1L, RPRD1B, RPS6KA2, RSRC1,
RSRC2, RTKN2, RTRAF, RTTN, RUFY3, RUNX1, RUVBL1, RWDD1, S100A10, S100A11, S100A12, S100A16, SACK1A, SAMM50, SART3, SATB1, SCAF11, SCAF8, SCAP, SCAPER, SCARB1, SCFD1, SCGB1D2, SCGB2A1, SCMH1,
SCN1A, SCNN1A, SCO1, SCP2, SCUBE2, SDC2, SDR9C7, SEC14L2, SEC14L6, SEC22C, SEC24D, SELENBP1, SEMA3E, SEMA4D, SEMA5B, SEPHS1, SEPTIN12, SEPTIN7, SERPINA3, SERPINB6, SERPINE2, SETD2, SETD5, SETD7, SFI1,
SFXN5, SGK1, SGMS2, SGPL1, SH2D4A, SH3BGR, SH3RF1, SH3YL1, SHPRH, SI, SIDT2, SIN3A, SKAP2, SKIC3, SLAIN2, SLC11A2, SLC12A2, SLC16A3, SLC16A5, SLC17A4, SLC1A1, SLC1A2, SLC20A2, SLC22A10, SLC22A23,
SLC22A5, SLC23A1, SLC24A4, SLC25A13, SLC25A21, SLC25A26, SLC2A10, SLC30A10, SLC35E1, SLC35F1, SLC35F5, SLC38A1, SLC38A11, SLC38A6, SLC38A7, SLC38A9, SLC39A6, SLC39A9, SLC45A4, SLC4A1, SLC4A8, SLC50A1, SLC51B, SLC5A12, SLC60A1,
SLC6A4, SLC7A8, SLCO1A2, SLCO1B3, SLCO2B1, SLN, SMAD3, SMAD7, SMARCA1, SMARCD2, SMARCE1, SMC2, SMCHD1, SMIM10L1, SMIM15, SMIM30, SMIM31, SMIM35, SMURF2, SNAP91, SND1, SNED1, SNRNP40, SNX10, SNX13,
SNX19, SNX24, SNX29, SNX5, SNX9, SOCS2, SORBS2, SORBS3, SORT1, SPAG17, SPAG9, SPAM1, SPATA18, SPATA20, SPATA46, SPATA7, SPATS2L, SPDEF, SPEF2, SPG11, SPIDR, SPINT3, SPIRE1, SPMIP10, SPOCK2,
SPOPL, SPPL2B, SPRED2, SPTAN1, SPTSSB, SPX, SQSTM1, SREK1, SRI, SRRM1, SRSF5, SS18, SSBP2, SSH2, SSTR5, ST3GAL6, ST6GAL1, ST6GALNAC4, ST7, ST8SIA1, ST8SIA3, STAP1, STARD10, STARD13, STARD3,
STAT3, STEAP2, STK31, STK33, STK38L, STRN3, STT3A, STX16, STX16-NPEPL1, STX18, STX19, STX3, STX6, STYXL2, SUGCT, SULT1C4, SVIL, SYBU, SYCP2, SYNE1, SYNE2, SYNJ1, SYTL5, TAF1, TAF13,
TAF2, TAFAZZIN, TAL2, TAMALIN, TANGO6, TANK, TAPT1, TASOR, TASOR2, TBC1D1, TBC1D22A, TBC1D2B, TBC1D31, TBC1D5, TBC1D8, TBL1X, TBPL1, TBR1, TBX19, TCF12, TCF4, TCL1A, TCP11L2, TDP1, TDRD3,
TEC, TECPR1, TEFM, TEKT3, TENM2, TENT2, TERF1, TERT, TEX10, TEX26, TEX36, TFDP2, TFEC, TFF1, TFF3, TFRC, TGFB3, TGFBI, TGM4, THADA, THOC1, THSD4, THSD7A, TIA1, TIPARP,
TJP1, TLE1, TLE4, TM7SF3, TMC1, TMC6, TMCC1, TMEM100, TMEM131, TMEM135, TMEM138, TMEM140, TMEM229A, TMEM260, TMEM266, TMEM50B, TMEM59, TMEM67, TMEM87A, TMEM9, TMOD3, TMPRSS11B, TMPRSS11F, TMPRSS13, TMPRSS3,
TMPRSS4, TMX1, TNFSF18, TNIP2, TNKS, TNNT2, TNRC18, TNRC6A, TNRC6C, TNS2, TOMM70, TOP2B, TOP3A, TOP6BL, TOPBP1, TP53BP2, TP53I11, TP53INP2, TP53TG5, TPD52, TPD52L1, TPH1, TPK1, TPM4, TPR,
TPRA1, TPRG1, TRABD2A, TRAJ29, TRAJ31, TRAJ9, TRAPPC12, TRAPPC2, TRAPPC2B, TRAPPC4, TRAPPC9, TRAV7, TRBV30, TRDJ1, TRGJP, TRGV11, TRIB1, TRIM44, TRIP12, TRPM8, TSC22D3, TSGA10, TSLIG3A, TSLIG3B, TSPAN1,
TSPAN12, TSPAN8, TSPAN9, TTC17, TTC3, TTC4, TTC6, TTK, TTLL5, TTR, TWF1, TXK, TXNRD1, TXNRD2, U2SURP, UBA2, UBE2D3, UBE2H, UBE2T, UBE3A, UBR5, UBXN11, UGT2B10, UGT2B11, UGT2B15,
UGT2B17, UGT2B28, UGT2B7, ULK2, UMODL1, UNC80, UQCC1, USP10, USP17L24, USP3, USP43, USP47, USP54, UTRN, UTS2, UTS2B, UXS1, VAMP2, VAPB, VCPKMT, VDAC1, VEPH1, VEZT, VGLL4, VILL,
VIPR1, VIRMA, VMP1, VNN2, VNN3P, VPS13A, VPS13B, VPS13C, VPS13D, VPS45, VPS51, VWA2, VWA3A, VWA8, VXN, WBP1L, WDR13, WDR19, WDR35, WDR44, WDR59, WDR62, WDR64, WEE1, WFDC10B,
WFDC13, WIPI1, WNK1, WNT16, WNT2B, WNT5A, WRAP73, WTAP, WWC1, WWP1, WWTR1, XAGE5, XDH, XPNPEP1, XPR1, YAE1, YES1, YIPF4, YPEL2, YPEL5, ZBTB10, ZBTB37, ZBTB7B, ZC3H12C, ZC3H7A,
ZCCHC14, ZCCHC7, ZDHHC11, ZEB2, ZFPM2, ZG16B, ZGRF1, ZIC2, ZKSCAN1, ZMYM2, ZNF217, ZNF23, ZNF236, ZNF24, ZNF281, ZNF282, ZNF362, ZNF395, ZNF397, ZNF444, ZNF445, ZNF485, ZNF532, ZNF547, ZNF594,
ZNF706, ZNF740, ZP1, ZRANB2, ZSCAN29
